R9AR
Caenorhabditis elegans, WormBase anatomy annotations

Male sensory rays, neuron, striated rootlet

Identifier: WBbt:0003970
Parent terms: is a R9A; is a post-embryonic cell; part of ray 9 right

Genes expressed here (38):
- hsp-43 (SHSP domain-containing protein): uncertain, WBPaper00004387
- arl-13 (ADP-ribosylation factor-like protein 13B): WBPaper00024444
- bas-1 (Aromatic-L-amino-acid decarboxylase): uncertain, WBPaper00024422
- che-13 (Intraflagellar transport protein che-13): WBPaper00005786
- nphp-1 (Nephrocystin-1-like protein): WBPaper00025119
- dmd-3 (Doublesex- and mab-3-related transcription factor dmd-3): WBPaper00031953
- osm-5 (Intraflagellar transport protein 88 homolog): WBPaper00004603
- unc-18 (Acetylcholine regulator unc-18): uncertain, WBPaper00028400
- pkd-2 (Polycystin-2): WBPaper00003680; WBPaper00004854; WBPaper00031505
- mab-23 (DM domain-containing protein mab-23): WBPaper00005463
- ins-2 (putative insulin-like peptide beta-type 2): WBPaper00004623
- ldb-1 (LIM domain-binding protein 1;LIM interaction domain-containing protein): WBPaper00004360
- gly-2 (Alpha-1,6-mannosylglycoprotein 6-beta-N-acetylglucosaminyltransferase): uncertain, WBPaper00005377
- unc-130 (Forkhead box protein unc-130): WBPaper00004380
- egl-2 (Potassium voltage-gated channel protein eag): uncertain, WBPaper00003771
- smp-2 (Sema domain-containing protein): uncertain, WBPaper00005258
- chn-1 (E3 ubiquitin-protein ligase CHIP): uncertain, WBPaper00006537
- che-2 (WD_REPEATS_REGION domain-containing protein): WBPaper00003761
- rcan-1 (Calcipressin-like protein): uncertain, WBPaper00005829
- mab-21 (Protein male abnormal 21): WBPaper00004801
- sop-3 (Mediator complex subunit 1;Mediator of RNA polymerase II transcription subunit 1.1): WBPaper00004616
- eff-1 (Protein kinase domain-containing protein): uncertain, WBPaper00005122
- mab-3 (Protein male abnormal 3): WBPaper00004324
- bbs-5 (BBSome complex member bbs-5): WBPaper00013451
- mab-20 (Semaphorin-2A): WBPaper00003939
- arl-6 (ADP-ribosylation factor-like protein 6): WBPaper00024444
- eat-20 (Abnormal pharyngeal pumping eat-20): WBPaper00003907
- eat-4 (Major facilitator superfamily (MFS) profile domain-containing protein;putative vesicular glutamate transporter eat-4): WBPaper00060815
- cat-2 (Biopterin-dependent aromatic amino acid hydroxylase family profile domain-containing protein;Tyrosine 3-monooxygenase): WBPaper00003844
- mec-6 (Mechanosensory abnormality protein 6): WBPaper00005591
- unc-103 (Cyclic nucleotide-binding domain-containing protein;Potassium voltage-gated channel unc-103): uncertain, WBPaper00027020
- lov-1 (Location of vulva defective 1): WBPaper00003680
- flp-19 (WANQVRF-amide): uncertain, WBPaper00024197
- srd-1 (Serpentine receptor class delta-1): uncertain, WBPaper00002314
- ten-1 (EGF-like domain-containing protein;Teneurin-1;Tox-GHH domain-containing protein): WBPaper00025239
- ceh-13 (Homeobox protein ceh-13): WBPaper00005911
- ida-1 (Receptor-type tyrosine-protein phosphatase-like ida-1): WBPaper00004433
- nhr-22 (Nuclear hormone receptor family member nhr-22): uncertain, WBPaper00006194

Genes expressed here: WBPaper00024175 (4):
bbs-2, osm-12, bbs-8, bbs-1

Genes expressed here: uncertain, WBPaper00013489 (13):
srw-140, aptf-4, ceh-48, cwp-3, cwp-1, ces-2, hlh-10, cwp-4, twk-9, AH6.3, tbb-4, egl-46, cwp-2
